# Baraitser-Winter syndrome 1

Organism: Homo sapiens
Source: Alliance of Genome Resources disease annotations
Evidence codes: IAGP association of genotype and phenotype; IEA electronic annotation

A Baraitser-Winter syndrome that has material basis in heterozygous mutation in the ACTB gene on chromosome 7p22. A subset of patients have a larger deletion of chromosome 7p22 including the ACTB gene and additional variable genes, consistent with a contiguous gene deletion syndrome.

Associated genes (9):
- ACTB (actin beta): implicated via orthology, IEA based on ACT1 (Sce) | implicated, IAGP
- ACTG2 (actin gamma 2, smooth muscle): implicated via orthology, IEA based on ACT1 (Sce)
- ACTA1 (actin alpha 1, skeletal muscle): implicated via orthology, IEA based on ACT1 (Sce)
- ACTL7A (actin like 7A): implicated via orthology, IEA based on ACT1 (Sce)
- ACTBL2 (actin beta like 2): implicated via orthology, IEA based on ACT1 (Sce)
- ACTA2 (actin alpha 2, smooth muscle): implicated via orthology, IEA based on ACT1 (Sce)
- POTEKP (POTE ankyrin domain family member K, pseudogene): implicated via orthology, IEA based on ACT1 (Sce)
- ACTC1 (actin alpha cardiac muscle 1): implicated via orthology, IEA based on ACT1 (Sce)
- ACTG1 (actin gamma 1): implicated via orthology, IEA based on ACT1 (Sce)

Identifier: DOID:0081112
Synonyms: BRWS1; iris coloboma with ptosis, hypertelorism, and mental retardation
Parent terms: is a autosomal dominant disease; is a Baraitser-Winter syndrome
